Disease: thanatophoric dysplasia
Species: Danio rerio
Database: Alliance of Genome Resources disease annotations
Description: An osteochondrodysplasia that results in short arms and legs with excess folds of skin.
Identifier: DOID:13481
Synonyms: Thanatophoric Dwarfism; Thanatophoric Dwarfisms; thanatophoric dysplasias; thanatophoric short stature
Parent terms: is a osteochondrodysplasia; is a achondroplasia; is a Infant, Newborn, Diseases; is a Congenital Limb Deformities
Child terms with annotated genes: Torrance type platyspondylic dysplasia (2)
Evidence codes: IEA electronic annotation

Associated genes (2):
- fgfr3 (fibroblast growth factor receptor 3): marker via orthology, IEA based on FGFR3 (Hsa) | implicated via orthology, IEA based on FGFR3 (Hsa), Fgfr3 (Mmu)
- hspg2 (heparan sulfate proteoglycan 2): implicated via orthology, IEA based on Hspg2 (Mmu)

Further genes annotated to more specific terms (2):
- col2a1a (collagen, type II, alpha 1a)
- col2a1b (collagen, type II, alpha 1b)
